Organism: Homo sapiens
Source: Enrichr library Rare Diseases AutoRIF Gene Lists
Set type: genes associated with a disease
Resource: https://amp.pharm.mssm.edu/geneshot/

Genes (104):
KIT, C6, SCD, CALCA, AGA, ERAS, ASL, MUC2, HEXA, TLR4, TTPA, MIP, TYR, TLR2, KLHL27, UBC, CCL5, TNF, IKBKB, MYD88, GAL, CD14, IL13, CAD, IL6,
BID, AIDA, NPS, CRP, REN, PDF, MAL, C4B, TG, FH, OMP, CXCL2, TLR3, KY, APP, POLL, FOXP3, TERT, MCAT, C3, MSN, TLE5, NOD1, SRI, LAT,
DPT, CEACAM5, BAD, CD86, DUSP1, STS, EPCAM, COIL, SPN, DEFB4A, CD4, C9, IKBKE, RELA, MARCO, HRC, IL17C, DAP, CEACAM1, CLPX, TAFAZZIN, FEV, NLRP3, TRAF6, LTA,
HP, RHO, CHUK, SRC, CYLD, CCL2, CXCL8, CD19, MUC5AC, TOP2A, CYP3A4, ICAM1, PIP, LBP, HPD, MAK, MCC, LARS1, DCC, TLR9, IL10, CD40, GAN, BCR, POLE,
NFKBIA, C2, CFTR, GALP

Gene set: Haemophilus influenzae
